Organism: Mus musculus
Source: miEAA, MNDR mature

microRNAs (1):
mmu-miR-21a-5p

microRNA set: schistosomiasis
